Disease: skin disease
Species: Caenorhabditis elegans
Database: Alliance of Genome Resources disease annotations
Description: An integumentary system disease that is located in skin.
Identifier: DOID:37
Synonyms: dermatoses; dermatosis; genodermatosis; skin and subcutaneous tissue disease; skin diseases; skin disorder
Parent terms: is a sensory system disease; is a integumentary system disease; is a Skin and Connective Tissue Diseases
Child terms with annotated genes: cutaneous lupus erythematosus (3); Birt-Hogg-Dube syndrome (1); tyrosinemia type II (1); multiple cutaneous and mucosal venous malformations (1); autoimmune disease of skin and connective tissue (73); epidermal nevus (3); pigmentation disease (89); dermatomyositis (16); granulomatosis with polyangiitis (7); sweat gland disease (11); keratosis (96); dermatitis (80); facial dermatosis (1); scalp dermatosis (6); lipomatosis (9); photosensitivity disease (16); breast disease (441); mastocytosis (3); nail disease (20); hair disease (77); eyelid disease (26); localized scleroderma (2); chronic ulcer of skin (12); rosacea (5); Infectious Skin Diseases (77); Acneiform Eruptions (3); Skin Abnormalities (185); Metabolic Skin Diseases (27); Eczematous Skin Diseases (42); Skin Neoplasms (67); Erythema (17); Genetic Skin Diseases (322); Papulosquamous Skin Diseases (50); sebaceous gland disease (6); vascular skin disease (67)
Further genes annotated only to more specific terms: 854
Evidence codes: IEA electronic annotation; IMP mutant phenotype

Associated genes (24):
- act-1 (Actin-1): implicated via orthology, IEA based on ACTB (Hsa)
- act-2 (Actin-2): implicated via orthology, IEA based on ACTB (Hsa)
- act-4 (Actin;Actin-4): implicated via orthology, IEA based on ACTB (Hsa)
- cav-1 (Caveolin;Caveolin-1): implicated via orthology, IEA based on CAV1 (Hsa)
- cav-2 (Caveolin-2): implicated via orthology, IEA based on CAV1 (Hsa)
- cchl-1 (putative holocytochrome-c-type synthase): implicated via orthology, IEA based on HCCS (Hsa)
- cyld-1 (ubiquitinyl hydrolase 1): implicated via orthology, IEA based on CYLD (Hsa)
- dpy-10 (Cuticle collagen dpy-10): implicated, IMP (e128) PMID:33789349
- dpy-2 (Cuticle collagen dpy-2): implicated, IMP PMID:33789349
- dpy-3 (Nematode cuticle collagen N-terminal domain-containing protein): implicated, IMP PMID:33789349
- dpy-7 (Cuticle collagen dpy-7): implicated, IMP (e88) PMID:33789349
- dpy-8 (Nematode cuticle collagen N-terminal domain-containing protein): implicated, IMP (e1281) PMID:33789349
- dpy-9 (Nematode cuticle collagen N-terminal domain-containing protein): implicated, IMP (e12) PMID:33789349
- egl-15 (Myoblast growth factor receptor egl-15;receptor protein-tyrosine kinase): implicated via orthology, IEA based on FGFR2 (Hsa)
- jac-1 (Fibronectin type-III domain-containing protein;Juxtamembrane domain-associated catenin): implicated via orthology, IEA based on PKP1 (Hsa)
- K03B8.6 (uncharacterized protein): marker via orthology, IEA based on MMP9 (Hsa)
- pgm-2 (PGM_PMM_I domain-containing protein;Phosphoglucomutase-2): implicated via orthology, IEA based on PGM2L1 (Hsa)
- sod-2 (Superoxide dismutase): implicated via orthology, IEA based on SOD2 (Hsa)
- sod-3 (Superoxide dismutase): implicated via orthology, IEA based on SOD2 (Hsa)
- src-1 (Tyrosine protein-kinase src-1): implicated via orthology, IEA based on Fyn (Mmu)
- src-2 (Tyrosine protein-kinase src-2): implicated via orthology, IEA based on Fyn (Mmu)
- unc-112 (Protein unc-112): implicated via orthology, IEA based on FERMT1 (Hsa)
- xpd-1 (General transcription and DNA repair factor IIH helicase subunit XPD): implicated via orthology, IEA based on ERCC2 (Hsa)
- zmp-5 (Peptidase metallopeptidase domain-containing protein): marker via orthology, IEA based on MMP2 (Hsa)
